PD039172
Homo sapiens, Probes & Drugs

Targets (5):
- HTT (huntingtin): biochemical pActivity 5.6
- KMT2A (lysine methyltransferase 2A): biochemical pActivity 5.0
- MEN1 (menin 1): biochemical pActivity 5.0
- RORC (RAR related orphan receptor C): biochemical pActivity 5.0
- THRB (thyroid hormone receptor beta): biochemical pActivity 4.6
